Zinc
Escherichia coli K-12, iModulonDB, PRECISE 278

Regulator: ZntR or Zur
Function: Zinc homeostasis
Category: Metal Homeostasis
Method: independent component analysis of RNA-seq profiles; genes with weights of opposite sign move in opposite directions

Genes (12):
- zinT (metal-binding protein ZinT): weight +0.546
- ykgM (50S ribosomal subunit protein L31B): weight +0.474
- znuA (Zn(2(+)) ABC transporter periplasmic binding protein): weight +0.321
- ykgO (50S ribosomal subunit protein L36B): weight +0.228
- pliG (inhibitor of g-type lysozyme): weight +0.213
- mepM (peptidoglycan endopeptidase MepM): weight +0.163
- yodB (putative cytochrome b561 YodB): weight +0.158
- znuC (Zn(2(+)) ABC transporter ATP binding subunit): weight +0.149
- znuB (Zn(2(+)) ABC transporter membrane subunit): weight +0.131
- copA (Cu(+) exporting P-type ATPase;soluble Cu(+) chaperone): weight +0.109
- zntA (Zn(2(+))/Cd(2(+))/Pb(2(+)) exporting P-type ATPase): weight -0.109
- cueO (multicopper oxidase CueO): weight +0.079
